# manganese ion transmembrane transporter activity

Organism: Drosophila melanogaster
Source: Gene Ontology annotations
Aspect: molecular function
Evidence codes: IBA biological aspect of ancestor; IMP mutant phenotype

Enables the transfer of manganese (Mn) ions from one side of a membrane to the other.

Genes annotated directly (2):
- CG42542 (uncharacterized protein): enables, IBA
- Mvl (Malvolio): enables, IMP PMID:9390942; IBA

Further genes annotated to more specific terms (1):
- SPoCk (Secretory Pathway Calcium atpase)

Identifier: GO:0005384
Parent terms: is a transition metal ion transmembrane transporter activity
Child terms with annotated genes: P-type manganese transporter activity (1)
